GAD Gene-Disease Associations
Organism: Homo sapiens
Source: Harmonizome
Gene-disease associations curated from genetic association studies

nicotine dependence; cotinine: CYP2A6, DBH, DRD4, HTR2A, MAOA
  disease cluster belonging to disease group chemdependency (Genetic Association Database)
fibrosis; neoplasms; radiation injuries: ATM, RAD21, SOD2, TGFB1, XRCC1, XRCC3
  disease cluster belonging to disease group cancer (Genetic Association Database)
friedreichs ataxia: FXN
  Xref MGI. (Human Disease Ontology, DOID_12705)
li-fraumeni syndrome: MDM2, TP53
  An autosomal dominant disease characterized by increases risk of developing several types of cancer, including breast cancer, osteosarcomata and soft tissue sarcomata. (Human Disease Ontology, DOID_3012)
spondylosis, lumbar: ESR1, IL1B, PTH, VDR
  disease cluster belonging to disease group unknown (Genetic Association Database)
metastatic melanoma: IL24
neurofibromatosis1: NF1
depression; treatment with fluoxetine: BDNF
  disease cluster belonging to disease group psych (Genetic Association Database)
rosuvastatin pharmacokinetics: SLCO1B1
  disease cluster belonging to disease group pharmacogenomic (Genetic Association Database)
sleepiness: EYA1, PDE4D
ketosis: APOE
  Presence of elevated levels of ketone bodies in the body. (Human Phenotype Ontology, HP_0001946)
busulfan: GSTA1, GSTM1, GSTP1
uterine endometrial carcinoma: AR
  disease cluster belonging to disease group cancer (Genetic Association Database)
mammalian microsatellite instability: MLH3
  disease cluster belonging to disease group other (Genetic Association Database)
vesico-ureteral reflux; vesicoureteral reflux: ACE, HLA-DRB1, TGFB1, TNF
  disease cluster belonging to disease group unknown (Genetic Association Database)
candida: DEFB1
coal workers- pneumoconiosis: MIR146A, MIR149, MIR196A2, MIR499A
low amplitude p300 waves: MME
  disease cluster belonging to disease group other (Genetic Association Database)
cardiomegaly; microvascular angina: ACE, NOS3
  disease cluster belonging to disease group cardiovascular (Genetic Association Database)
cholestasis, intrahepatic; intrahepatic cholestasis; pregnancy complications: ABCC2, APOE, HLA-DRB1, NR1H4
  disease cluster belonging to disease group unknown (Genetic Association Database)
friedreich ataxia: FXN
  Xref MGI. (Human Disease Ontology, DOID_12705)
exercise efficiency: UCP2
  disease cluster belonging to disease group other (Genetic Association Database)
infertility, male; oligospermia: AR, BRCA2, CFTR, DAZL, GSTM1, MTHFR
  disease cluster belonging to disease group reproduction (Genetic Association Database)
eating behavior: ADRB3, SLC6A3
  The specific behavior of an organism relating to the intake of food, any substance (usually solid) that can be metabolized by an organism to give energy and build tissue. (Gene Ontology, GO_0042755)
functional laterality: PCSK6
  Behavioral manifestations of cerebral dominance in which there is preferential use and superior functioning of either the left or the right side, as in the preferred use of the right hand or right foot. (Experimental Factor Ontology, EFO_0003889)
premenstrual syndrome: ESR1, HTR1A, SLC6A4
malaria, vivax: ACKR1, TNF
reduced beta(3)-adrenoceptor function: CAPN10
  disease cluster belonging to disease group other (Genetic Association Database)
azoospermia; oligospermia; infertility, male: DAZ1, DAZL
  disease cluster belonging to disease group reproduction (Genetic Association Database)
balkan nephropathy: GSTM1, GSTP1, GSTT1, NQO1, TP53
  An interstitial nephritis endemic to the regions along the Danube river, in the modern countries of Croatia, Bosnia and Herzegovina, Serbia, Romania and Bulgaria. (Human Disease Ontology, DOID_3052)
